Organism: Xenopus tropicalis
Source: Gene Ontology annotations
Aspect: molecular function
Evidence codes: IBA biological aspect of ancestor; IEA electronic annotation

Genes annotated directly (2):
- pcyt1a: enables, IEA; IBA
- pcyt1b: enables, IEA

GO term: choline-phosphate cytidylyltransferase activity
Catalysis of the reaction: CTP + choline phosphate = diphosphate + CDP-choline.
Identifier: GO:0004105
Synonyms: CTP:choline-phosphate cytidylyltransferase activity
Parent terms: is a cytidylyltransferase activity
